Organism: Rattus norvegicus
Source: Gene Ontology annotations
Aspect: molecular function
Evidence codes: ISO sequence orthology

Genes annotated directly (1):
- Slc1a4 (solute carrier family 1 member 4): enables, ISO

GO term: L-threonine transmembrane transporter activity
Enables the transfer of L-threonine from one side of a membrane to the other. L-threonine is (2R*,3S*)-2-amino-3-hydroxybutanoic acid.
Identifier: GO:0015195
Parent terms: is a neutral L-amino acid transmembrane transporter activity; is a L-amino acid transmembrane transporter activity
